microRNA set: Ectopic pregnancy
Species: Homo sapiens
Database: miEAA, MNDR precursor

microRNAs (522):
hsa-let-7a-1, hsa-let-7a-2, hsa-let-7a-3, hsa-let-7b, hsa-let-7c, hsa-let-7d, hsa-let-7e, hsa-let-7f-1, hsa-let-7f-2, hsa-let-7g, hsa-let-7i, hsa-mir-1-1, hsa-mir-1-2, hsa-mir-100, hsa-mir-101-1, hsa-mir-101-2, hsa-mir-103a-1, hsa-mir-103a-2, hsa-mir-103b-1, hsa-mir-103b-2, hsa-mir-105-1, hsa-mir-105-2, hsa-mir-106a, hsa-mir-106b, hsa-mir-107,
hsa-mir-10a, hsa-mir-10b, hsa-mir-1179, hsa-mir-1181, hsa-mir-1183, hsa-mir-1207, hsa-mir-122, hsa-mir-1224, hsa-mir-1227, hsa-mir-1228, hsa-mir-1229, hsa-mir-1233-1, hsa-mir-1233-2, hsa-mir-1234, hsa-mir-124-1, hsa-mir-124-2, hsa-mir-124-3, hsa-mir-1245b, hsa-mir-1246, hsa-mir-1249, hsa-mir-1256, hsa-mir-1258, hsa-mir-125a, hsa-mir-125b-1, hsa-mir-125b-2,
hsa-mir-126, hsa-mir-1260a, hsa-mir-1266, hsa-mir-127, hsa-mir-1271, hsa-mir-1273c, hsa-mir-1275, hsa-mir-128-1, hsa-mir-128-2, hsa-mir-1285-1, hsa-mir-1285-2, hsa-mir-1286, hsa-mir-129-1, hsa-mir-129-2, hsa-mir-1290, hsa-mir-1293, hsa-mir-1296, hsa-mir-1297, hsa-mir-1299, hsa-mir-1301, hsa-mir-1302-1, hsa-mir-1302-2, hsa-mir-1302-3, hsa-mir-1302-4, hsa-mir-1302-5,
hsa-mir-1302-6, hsa-mir-1302-7, hsa-mir-1302-8, hsa-mir-1303, hsa-mir-1305, hsa-mir-130a, hsa-mir-130b, hsa-mir-132, hsa-mir-1322, hsa-mir-133a-1, hsa-mir-133a-2, hsa-mir-133b, hsa-mir-134, hsa-mir-135a-1, hsa-mir-135a-2, hsa-mir-135b, hsa-mir-136, hsa-mir-137, hsa-mir-138-1, hsa-mir-138-2, hsa-mir-139, hsa-mir-140, hsa-mir-141, hsa-mir-142, hsa-mir-143,
hsa-mir-144, hsa-mir-145, hsa-mir-146a, hsa-mir-146b, hsa-mir-1471, hsa-mir-147a, hsa-mir-147b, hsa-mir-148a, hsa-mir-148b, hsa-mir-149, hsa-mir-150, hsa-mir-151a, hsa-mir-151b, hsa-mir-152, hsa-mir-153-1, hsa-mir-153-2, hsa-mir-154, hsa-mir-155, hsa-mir-15a, hsa-mir-15b, hsa-mir-16-1, hsa-mir-16-2, hsa-mir-17, hsa-mir-181a-1, hsa-mir-181a-2,
hsa-mir-181b-1, hsa-mir-181b-2, hsa-mir-181c, hsa-mir-181d, hsa-mir-182, hsa-mir-1827, hsa-mir-183, hsa-mir-184, hsa-mir-185, hsa-mir-186, hsa-mir-187, hsa-mir-188, hsa-mir-18a, hsa-mir-18b, hsa-mir-1909, hsa-mir-190a, hsa-mir-190b, hsa-mir-191, hsa-mir-1915, hsa-mir-192, hsa-mir-193a, hsa-mir-193b, hsa-mir-194-1, hsa-mir-194-2, hsa-mir-195,
hsa-mir-196a-1, hsa-mir-196a-2, hsa-mir-196b, hsa-mir-197, hsa-mir-198, hsa-mir-199a-1, hsa-mir-199a-2, hsa-mir-199b, hsa-mir-19a, hsa-mir-19b-1, hsa-mir-19b-2, hsa-mir-200a, hsa-mir-200b, hsa-mir-200c, hsa-mir-202, hsa-mir-204, hsa-mir-205, hsa-mir-208a, hsa-mir-208b, hsa-mir-20a, hsa-mir-20b, hsa-mir-21, hsa-mir-210, hsa-mir-211, hsa-mir-2110,
hsa-mir-212, hsa-mir-214, hsa-mir-215, hsa-mir-216a, hsa-mir-216b, hsa-mir-217, hsa-mir-218-1, hsa-mir-218-2, hsa-mir-22, hsa-mir-221, hsa-mir-222, hsa-mir-223, hsa-mir-224, hsa-mir-2355, hsa-mir-23a, hsa-mir-23b, hsa-mir-24-1, hsa-mir-24-2, hsa-mir-25, hsa-mir-26a-1, hsa-mir-26a-2, hsa-mir-26b, hsa-mir-27a, hsa-mir-27b, hsa-mir-28,
hsa-mir-2861, hsa-mir-296, hsa-mir-297, hsa-mir-298, hsa-mir-299, hsa-mir-29a, hsa-mir-29b-1, hsa-mir-29b-2, hsa-mir-29c, hsa-mir-300, hsa-mir-301a, hsa-mir-301b, hsa-mir-302a, hsa-mir-302b, hsa-mir-302c, hsa-mir-302d, hsa-mir-302e, hsa-mir-302f, hsa-mir-30a, hsa-mir-30b, hsa-mir-30c-1, hsa-mir-30c-2, hsa-mir-30d, hsa-mir-30e, hsa-mir-31,
hsa-mir-3130-1, hsa-mir-3130-2, hsa-mir-3148, hsa-mir-3151, hsa-mir-3163, hsa-mir-3179-1, hsa-mir-3179-2, hsa-mir-3179-3, hsa-mir-3186, hsa-mir-3196, hsa-mir-32, hsa-mir-320a, hsa-mir-320b-1, hsa-mir-320b-2, hsa-mir-320c-1, hsa-mir-320c-2, hsa-mir-320d-1, hsa-mir-320d-2, hsa-mir-320e, hsa-mir-323a, hsa-mir-323b, hsa-mir-324, hsa-mir-325, hsa-mir-326, hsa-mir-328,
hsa-mir-329-1, hsa-mir-329-2, hsa-mir-330, hsa-mir-331, hsa-mir-335, hsa-mir-337, hsa-mir-338, hsa-mir-339, hsa-mir-33a, hsa-mir-33b, hsa-mir-340, hsa-mir-342, hsa-mir-345, hsa-mir-346, hsa-mir-34a, hsa-mir-34b, hsa-mir-34c, hsa-mir-361, hsa-mir-362, hsa-mir-363, hsa-mir-365a, hsa-mir-365b, hsa-mir-367, hsa-mir-369, hsa-mir-370,
hsa-mir-371a, hsa-mir-372, hsa-mir-373, hsa-mir-374a, hsa-mir-374b, hsa-mir-375, hsa-mir-376a-1, hsa-mir-376a-2, hsa-mir-376b, hsa-mir-376c, hsa-mir-377, hsa-mir-378a, hsa-mir-378b, hsa-mir-378c, hsa-mir-378d-1, hsa-mir-378d-2, hsa-mir-378e, hsa-mir-378f, hsa-mir-378g, hsa-mir-378h, hsa-mir-378i, hsa-mir-379, hsa-mir-381, hsa-mir-382, hsa-mir-383,
hsa-mir-384, hsa-mir-3940, hsa-mir-409, hsa-mir-410, hsa-mir-411, hsa-mir-421, hsa-mir-422a, hsa-mir-423, hsa-mir-424, hsa-mir-425, hsa-mir-4257, hsa-mir-429, hsa-mir-4306, hsa-mir-431, hsa-mir-432, hsa-mir-433, hsa-mir-448, hsa-mir-449a, hsa-mir-449b, hsa-mir-449c, hsa-mir-450a-1, hsa-mir-450a-2, hsa-mir-450b, hsa-mir-451a, hsa-mir-451b,
hsa-mir-452, hsa-mir-454, hsa-mir-455, hsa-mir-483, hsa-mir-484, hsa-mir-485, hsa-mir-487a, hsa-mir-487b, hsa-mir-488, hsa-mir-489, hsa-mir-490, hsa-mir-491, hsa-mir-492, hsa-mir-493, hsa-mir-494, hsa-mir-495, hsa-mir-497, hsa-mir-498, hsa-mir-499a, hsa-mir-499b, hsa-mir-500a, hsa-mir-500b, hsa-mir-501, hsa-mir-502, hsa-mir-503,
hsa-mir-504, hsa-mir-505, hsa-mir-506, hsa-mir-507, hsa-mir-508, hsa-mir-509-1, hsa-mir-509-2, hsa-mir-509-3, hsa-mir-510, hsa-mir-512-1, hsa-mir-512-2, hsa-mir-513a-1, hsa-mir-513a-2, hsa-mir-513b, hsa-mir-513c, hsa-mir-514a-1, hsa-mir-514a-2, hsa-mir-514a-3, hsa-mir-515-1, hsa-mir-515-2, hsa-mir-516a-1, hsa-mir-516a-2, hsa-mir-516b-1, hsa-mir-516b-2, hsa-mir-517a,
hsa-mir-517c, hsa-mir-518a-1, hsa-mir-518a-2, hsa-mir-518b, hsa-mir-518c, hsa-mir-518e, hsa-mir-518f, hsa-mir-519a-1, hsa-mir-519a-2, hsa-mir-519b, hsa-mir-519c, hsa-mir-519d, hsa-mir-519e, hsa-mir-520a, hsa-mir-520b, hsa-mir-520c, hsa-mir-520d, hsa-mir-520e, hsa-mir-520f, hsa-mir-520g, hsa-mir-520h, hsa-mir-521-1, hsa-mir-521-2, hsa-mir-522, hsa-mir-523,
hsa-mir-524, hsa-mir-525, hsa-mir-526a-1, hsa-mir-526a-2, hsa-mir-526b, hsa-mir-532, hsa-mir-539, hsa-mir-542, hsa-mir-544a, hsa-mir-544b, hsa-mir-548a-1, hsa-mir-548a-2, hsa-mir-548a-3, hsa-mir-548b, hsa-mir-548c, hsa-mir-548d-1, hsa-mir-548d-2, hsa-mir-550a-1, hsa-mir-550a-2, hsa-mir-550a-3, hsa-mir-550b-1, hsa-mir-550b-2, hsa-mir-551a, hsa-mir-552, hsa-mir-557,
hsa-mir-561, hsa-mir-564, hsa-mir-567, hsa-mir-569, hsa-mir-570, hsa-mir-571, hsa-mir-572, hsa-mir-574, hsa-mir-575, hsa-mir-577, hsa-mir-583, hsa-mir-584, hsa-mir-590, hsa-mir-591, hsa-mir-592, hsa-mir-593, hsa-mir-595, hsa-mir-596, hsa-mir-598, hsa-mir-599, hsa-mir-601, hsa-mir-602, hsa-mir-603, hsa-mir-605, hsa-mir-608,
hsa-mir-610, hsa-mir-612, hsa-mir-614, hsa-mir-615, hsa-mir-616, hsa-mir-617, hsa-mir-621, hsa-mir-622, hsa-mir-624, hsa-mir-625, hsa-mir-628, hsa-mir-629, hsa-mir-630, hsa-mir-632, hsa-mir-633, hsa-mir-636, hsa-mir-637, hsa-mir-638, hsa-mir-640, hsa-mir-642a, hsa-mir-642b, hsa-mir-646, hsa-mir-647, hsa-mir-648, hsa-mir-650,
hsa-mir-652, hsa-mir-655, hsa-mir-657, hsa-mir-658, hsa-mir-659, hsa-mir-660, hsa-mir-661, hsa-mir-663a, hsa-mir-663b, hsa-mir-668, hsa-mir-671, hsa-mir-675, hsa-mir-7-1, hsa-mir-7-2, hsa-mir-7-3, hsa-mir-708, hsa-mir-711, hsa-mir-718, hsa-mir-744, hsa-mir-758, hsa-mir-760, hsa-mir-765, hsa-mir-766, hsa-mir-767, hsa-mir-873,
hsa-mir-874, hsa-mir-885, hsa-mir-9-1, hsa-mir-9-2, hsa-mir-9-3, hsa-mir-922, hsa-mir-92a-1, hsa-mir-92a-2, hsa-mir-92b, hsa-mir-93, hsa-mir-933, hsa-mir-938, hsa-mir-941-1, hsa-mir-941-3, hsa-mir-941-4, hsa-mir-942, hsa-mir-944, hsa-mir-95, hsa-mir-96, hsa-mir-98, hsa-mir-99a, hsa-mir-99b
